Organism: Xenopus tropicalis
Source: Gene Ontology annotations
Aspect: molecular function
Evidence codes: IBA biological aspect of ancestor; IEA electronic annotation; ISS sequence or structural similarity

Genes annotated directly (7):
- egr1 (early growth response 1): enables, ISS
- ezh2 (enhancer of zeste 2 polycomb repressive complex 2 subunit): enables, ISS
- foxc2 (forkhead box C2): enables, ISS
- gtf2b (general transcription factor 2B): enables, IEA
- rbl1 (retinoblastoma-like 1): enables, IEA
- setdb1 (SET domain bifurcated 1): enables, IEA
- znf750 (zinc finger protein 750): enables, ISS; IBA

Genes annotated directly: enables, IBA (11):
- taf10 (TATA-box binding protein associated factor 10)
- wdr13 (WD repeat domain 13)
- tp53 (tumor protein p53)
- hnrnpu (heterogeneous nuclear ribonucleoprotein U (scaffold attachment factor A))
- msl3 (MSL complex subunit 3)
- pcgf2 (polycomb group ring finger 2)
- tp63 (tumor protein p63)
- pcgf1 (polycomb group ring finger 1)
- morf4l1 (mortality factor 4 like 1)
- tp73 (tumor protein p73)
- bmi1 (BMI1 proto-oncogene, polycomb ring finger)

GO term: promoter-specific chromatin binding
Binding to a section of chromatin that is associated with gene promoter sequences of DNA.
Identifier: GO:1990841
Parent terms: is a chromatin binding
